Organism: Homo sapiens
Source: Enrichr library Orphanet Augmented 2021
Set type: genes associated with a disease
Resource: http://www.orphadata.org/

Genes (101):
ABCB8, ADCK5, ALG12, AMDHD2, APEH, ARFGAP1, ARSA, ATP13A1, B3GAT3, B4GALT7, BRAT1, CCDC22, CLCN7, CNNM3, COPE, CPSF1, CRELD2, CXXC1, DGKQ, DRG2, DUS1L, DUS3L, E4F1, EDC4, EEFSEC,
FAAP100, FAM174C, FASTK, FBXL6, FPGS, FZR1, GLI4, GMEB2, GMPPB, GPAA1, GPS1, GTPBP6, HGH1, INO80E, INTS11, INTS5, LMAN2, LMF2, LRRC14, LZTR1, MAN1B1, MED16, MOGS, MUS81, NAGLU,
NCLN, NOC4L, NUBP2, OGFOD2, PCNX3, PGAP3, PGAP6, POLG, POLRMT, PPIL2, PPP6R2, PSKH1, PUSL1, RCE1, RHOT2, RNF126, RNF31, RPUSD1, SARS2, SBF1, SCAP, SCO2, SCRN2, SCYL1, SDF4,
SELENOO, SGSM3, SKIC2, SLC33A2, SLC35C1, SLC38A10, SLC52A2, SLC75A1, SPPL2B, TAB1, TBL3, TELO2, TEPSIN, THAP7, TMEM161A, TMEM259, TP53I13, TRABD, TRMT2A, UCKL1, VPS51, WDR24, ZBTB48, ZC3H3, ZNF408,
ZNF446

Set: ALG12-CDG ORPHA:79324
